# primary autosomal recessive microcephaly 2 with or without cortical malformations

Organism: Homo sapiens
Source: Alliance of Genome Resources disease annotations
Evidence codes: IAGP association of genotype and phenotype; IEA electronic annotation

A primary autosomal recessive microcephaly that has material basis in homozygous or compound heterozygous mutation in the WDR62 gene on chromosome 19q13.

Associated genes (2):
- MAPKBP1 (mitogen-activated protein kinase binding protein 1): implicated via orthology, IEA based on Wdr62 (Dme)
- WDR62 (WD repeat domain 62): implicated via orthology, IEA based on Wdr62 (Dme), Wdr62 (Mmu) | implicated, IAGP PMID:21496009; IAGP PMID:21961505; IAGP PMID:26577670; 1 more

Identifier: DOID:0070293
Synonyms: MCPH2; primary autosomal recessive microcephaly 2; primary microcephaly 2 with or without cortical malformations; primary microcephaly type 2
Parent terms: is a autosomal recessive primary microcephaly
